CEMVL(WBbt:0004941)
Caenorhabditis elegans, WormEnrichr library Anatomic Associations WormBase 2018

Set type: genes associated with an anatomical structure

Genes (24):
- atp-2 (ATP synthase subunit beta, mitochondrial)
- ccpp-1 (Cytosolic carboxypeptidase 1)
- ceh-30 (Homeobox protein ceh-30)
- cho-1 (High-affinity choline transporter 1)
- cil-7 (CILiary localization)
- cwp-5 (Coexpressed With Polycystins)
- daf-19 (RFX-like transcription factor daf-19)
- daf-37 (G-protein coupled receptor daf-37)
- flp-19 (WANQVRF-amide)
- ida-1 (Receptor-type tyrosine-protein phosphatase-like ida-1)
- klp-6 (Kinesin-like protein)
- lov-1 (Location of vulva defective 1)
- nphp-1 (Nephrocystin-1-like protein)
- nphp-2 (ANK_REP_REGION domain-containing protein)
- nphp-4 (uncharacterized protein)
- osm-3 (Osmotic avoidance abnormal protein 3)
- osm-6 (Intraflagellar transport protein 52 C-terminal domain-containing protein)
- osm-9 (Ion transport domain-containing protein)
- pkd-2 (Polycystin-2)
- stam-1 (Signal transducing adapter molecule 1)
- tba-6 (Tubulin alpha chain)
- tbb-4 (Tubulin beta-4 chain)
- unc-17 (Vesicular acetylcholine transporter unc-17)
- unc-86 (Transcription factor unc-86)
